# FAM217B

Organism: Homo sapiens
Source: miEAA, NPInter mature

microRNAs (2):
hsa-miR-27a-3p, hsa-miR-27b-3p
